mitotic nuclear bridge midzone membrane domain
Nakaseomyces glabratus CBS 138, Gene Ontology annotations

A nuclear membrane part at the midzone of the mitotic nuclear bridge. The midzone forms a bulge that is enriched in nuclear pores that lack baskets.

Identifier: GO:0140599
Parent terms: is a cellular anatomical structure; part of mitotic nuclear bridge midzone
Aspect: cellular component
Evidence codes: IEA electronic annotation

Genes annotated directly: located in, IEA (5):
- CAGL0G07359g
- CAGL0H10494g
- CAGL0G02211g
- CAGL0G00902g
- CAGL0K06325g
